# Tetraploidy

Organism: Homo sapiens
Source: Enrichr library Rare Diseases GeneRIF Gene Lists
Set type: genes associated with a disease
Resource: https://www.ncbi.nlm.nih.gov/gene/about-generif

Genes (75):
APC, AURKA, AURKB, BIRC5, BLNK, BRCA1, BRCA2, BTRC, BUB1, CCDC8, CCNE1, CDK2, CDKN1A, CDKN2A, CHEK1, COL4A2, CUL7, DHX9, EEF1A1, ERG, ETV6, FBXL7, FBXO5, FBXW7, FLT3,
GLI2, GP1BA, GPX1, GPX3, H2AX, HGF, HIPK2, ID1, IGF1, IGF2, IGFBP3, JPT1, LATS1, MAD2L1, MAD2L1BP, MAPK14, MECOM, MOS, MTA1, MYC, MYCN, NF1, NGFR, OBSL1, PARP1,
PIN1, PPIA, PPP4C, PRKDC, PRMT1, PSMB5, PTGS2, PTN, PTTG1, RB1, REST, RUNX1, SELENOP, SKP2, SPAG4, SPRR1B, TERT, TMPRSS2, TP53, TP73, TPR, TTC23L, TTK, VEGFA, ZEB1
